Gene list: lrrc7
Organism: Homo sapiens
Source: Harmonizome dataset GeneRIF Biological Term Annotations
Set type: biological term
Association: gene-biological term associations from literature-supported statements describing functions of genes
Measurement: association by literature curation
leucine rich repeat containing 7.  (NCBI Entrez Gene Database, 57554)

Genes (8):
- ACTN4 (actinin alpha 4)
- ALK (ALK receptor tyrosine kinase)
- KIRREL1 (kirre like nephrin family adhesion molecule 1)
- LRRC7 (leucine rich repeat containing 7)
- NPHS2 (NPHS2 stomatin family member, podocin)
- SEMA3A (semaphorin 3A)
- STIP1 (stress induced phosphoprotein 1)
- TMEM132D (transmembrane protein 132D)
